Organism: Homo sapiens
Source: miEAA, NPInter precursor

microRNAs (2):
hsa-mir-196a-2, hsa-mir-222

microRNA set: RNF4
